Organism: Saccharomyces cerevisiae S288C
Source: Alliance of Genome Resources disease annotations
Evidence codes: IEA electronic annotation

Associated genes (1):
- SYM1 (ethanol metabolism protein): implicated via orthology, IEA based on MPV17 (Hsa), Mpv17 (Dme)

Disease: Charcot-Marie-Tooth disease type 2EE
A Charcot-Marie-Tooth disease type 2 characterized by slowly progressive axonal neuropathy primarily affecting the lower limbs with onset in the first or second decades of life that has material basis in homozygous or compound heterozygous mutation in the MPV17 gene on chromosome 2p23.3.
Identifier: DOID:0111559
Synonyms: Charcot-Marie-Tooth disease, axonal, type 2EE; Charcot-Marie-Tooth neuropathy, type 2EE; CMT2EE
Parent terms: is a Charcot-Marie-Tooth disease type 2; is a autosomal recessive disease
